# hyperferritinemia-cataract syndrome

Organism: Rattus norvegicus
Source: Alliance of Genome Resources disease annotations
Evidence codes: IEA electronic annotation

A syndrome characterized by elevated circulating levels of ferritin without iron overload and early onset cataracts that has material basis in heterozygous mutation in the iron responsive element in the 5-prime noncoding region of FTL on 19q13.33.

Associated genes (10):
- Ftl1l7 (ferritin light chain 1 like 7): implicated via orthology, IEA based on FTL (Hsa)
- Ftl1l2 (ferritin light chain 1 like 2): implicated via orthology, IEA based on FTL (Hsa)
- Ftl1-ps14 (ferritin light chain 1, pseudogene 14): implicated via orthology, IEA based on FTL (Hsa)
- Ftl1l5 (ferritin light chain 1 like 5): implicated via orthology, IEA based on FTL (Hsa)
- LOC100360087 (ferritin light chain 1-like): implicated via orthology, IEA based on FTL (Hsa)
- Ftl1 (ferritin light chain 1): implicated via orthology, IEA based on FTL (Hsa)
- Ftl1l1 (ferritin light chain 1 like 1): implicated via orthology, IEA based on FTL (Hsa)
- LOC100362384 (ferritin light chain 1-like): implicated via orthology, IEA based on FTL (Hsa)
- LOC102549852 (ferritin light chain 1-like): implicated via orthology, IEA based on FTL (Hsa)
- Ftl1l6 (ferritin light chain 1 like 6): implicated via orthology, IEA based on FTL (Hsa)

Identifier: DOID:0111256
Synonyms: Bonneau-Beaumont syndrome; dominant hyperferritinemia and cataract; hereditary hyperferritinemia-cataract syndrome; hereditary hyperferritinemia with congenital cataracts; HHCS; HRFTC
Parent terms: is a autosomal dominant disease; is a syndrome; is a cataract; is a Hyperferritinemia
